Organism: Homo sapiens
Source: Rat Genome Database Pathway Ontology annotations
Evidence codes: EXP inferred from experiment

Genes annotated directly: EXP from SMPDB (17):
SLC17A5, NAGK, GNPDA1, PGM3, GNE, GNPNAT1, CMAS, UAP1, HK1, HEXA, NPL, GFPT1, AMDHD2, NANS, CHIT1, RENBP, NANP

Pathway: Tay-Sachs disease pathway
There are several forms of Tay-Sachs disease resulting from mutations in the lysosomal hexosaminidase A enzyme. The accumulation of gangliosides in nerve cells leads to loss of mental and physical abilities, neurodegeneration and eventually death.
Identifier: PW:0001631
Synonyms: hexosaminidase A deficiency pathway
Parent terms: is a brain disease pathway; is a nervous system lysosomal storage disease pathway
